# ceramide biosynthetic process

Organism: Xenopus laevis
Source: Gene Ontology annotations
Aspect: biological process
Evidence codes: IEA electronic annotation; ISS sequence or structural similarity

The chemical reactions and pathways resulting in the formation of ceramides, any N-acylated sphingoid.

Genes annotated directly (2):
- smpd4.L (sphingomyelin phosphodiesterase 4 L homeolog): acts upstream of or within, ISS
- sptssb.L (serine palmitoyltransferase small subunit B L homeolog): acts upstream of or within, ISS

Genes annotated directly: acts upstream of or within, IEA (12):
cers1.L, cers1.S, cers2.S, cers3.L, cers3.S, cers5.L, cers5.S, cers6.L, fa2h.L, fa2h.S, samd8.S, smpd1.L

Further genes annotated to more specific terms (7):
- st3gal1.L (ST3 beta-galactoside alpha-2,3-sialyltransferase 1 L homeolog)
- st3gal1.S (ST3 beta-galactoside alpha-2,3-sialyltransferase 1 S homeolog)
- st3gal2.L (ST3 beta-galactoside alpha-2,3-sialyltransferase 2 gene 1 L homeolog)
- st3gal2.S (ST3 beta-galactoside alpha-2,3-sialyltransferase 2 gene 1 S homeolog)
- st3gal8.L (ST3 beta-galactoside alpha-2,3-sialyltransferase 8 L homeolog)
- st3gal8.S (ST3 beta-galactoside alpha-2,3-sialyltransferase 8 S homeolog)
- st8sia1.L (ST8 alpha-N-acetyl-neuraminide alpha-2,8-sialyltransferase 1 L homeolog)

Identifier: GO:0046513
Synonyms: ceramide anabolism; ceramide biosynthesis; ceramide formation; ceramide synthesis
Parent terms: is a ceramide metabolic process; is a sphingolipid biosynthetic process
Child terms with annotated genes: ganglioside biosynthetic process (7)
